decreased skin tensile strength
Mus musculus, Mouse Genome Informatics, Mammalian Phenotype annotations of single-gene genotypes

reduction in the normal maximum tension the skin can withstand without tearing

Identifier: MP:0003089
Synonyms: brittle skin; reduced skin tensile strength
Parent terms: is a abnormal skin tensile strength

Genes whose perturbation gives this phenotype (26):
- Adamts2 (ADAM metallopeptidase with thrombospondin type 1 motif 2): Adamts2<tm1Prc>/Adamts2<tm1Prc> PMID:29649548
- Atp7a (ATPase, copper transporting, alpha polypeptide): Atp7a<Mo-vbr>/Y PMID:4808708
- Chst14 (carbohydrate sulfotransferase 14): Chst14<tm1.1Msch>/Chst14<tm1.1Msch> PMID:23360803
- Col14a1 (collagen, type XIV, alpha 1): Col14a1<tm1Debi>/Col14a1<tm1Debi> PMID:19136672
- Col1a1 (collagen, type I, alpha 1): Col1a1<M1Jrt>/Col1a1<+> PMID:24443344
- Col5a1 (collagen, type V, alpha 1): Col5a1<tm1Rjw>/Col5a1<+> PMID:16492673; Col5a1<em1Brle>/Col5a1<+> PMID:34740257
- Col5a2 (collagen, type V, alpha 2): Col5a2<tm1Rmz>/Col5a2<tm1Rmz> PMID:7704020; Col5a2<tm1.2Dgr>/Col5a2<+> PMID:25987251
- Dcn (decorin): Dcn<tm1Ioz>/Dcn<tm1Ioz> PMID:9024701; Dcn<tm1Ioz>/Dcn<tm1Ioz> PMID:12102052
- Dse (dermatan sulfate epimerase): Dse<tm1Mmac>/Dse<tm1Mmac> PMID:19687302
- Dsg4 (desmoglein 4): Dsg4<lah-J>/Dsg4<lah-J> PMID:10839719
- Jup (junction plakoglobin): Jup<tm1Kem>/Jup<tm1Kem> PMID:8954745
- Krt10 (keratin 10): Krt10<tm1Tmm>/Krt10<tm1Tmm> PMID:8603923
- Lamc2 (laminin, gamma 2): Lamc2<jeb>/Lamc2<jeb> PMID:20336083; Lamc2<jeb>/Lamc2<jeb> PMID:22507638
- Loricrin (loricrin cornified envelope precursor protein): Loricrin<tm1Der>/Loricrin<tm1Der> PMID:11038185
- Lox (lysyl oxidase): Lox<tm1Ikh>/Lox<tm1Ikh> PMID:12473682
- Lum (lumican): Lum<tm1Chak>/Lum<tm1Chak> PMID:9606218
- Mia3 (MIA SH3 domain ER export factor 3): Mia3<tm1Lex>/Mia3<tm1Lex> PMID:21606205
- oed (edematous): oed/oed PMID:173621
- P3h3 (prolyl 3-hydroxylase 3): P3h3<tm1(KOMP)Vlcg>/P3h3<tm1(KOMP)Vlcg> PMID:28115524
- P3h4 (prolyl 3-hydroxylase family member 4 (non-enzymatic)): P3h4<tm1.2Rmr>/P3h4<tm1.2Rmr> PMID:27119146
- Pkp1 (plakophilin 1): Pkp1<tm2d(KOMP)Wtsi>/Pkp1<tm2d(KOMP)Wtsi> PMID:27033150
- Ppib (peptidylprolyl isomerase B): Ppib<tm1.1Rjb>/Ppib<tm1.1Rjb> PMID:19997487
- Scd1 (stearoyl-Coenzyme A desaturase 1): Scd1<ab-Xyk>/Scd1<ab-Xyk> PMID:15278437
- Spink5 (serine peptidase inhibitor, Kazal type 5): Spink5<tm1Hov>/Spink5<tm1Hov> PMID:15619623
- Thbs2 (thrombospondin 2): Thbs2<tm1Bst>/Thbs2<tm1Bst> PMID:9442117
- Tuft1 (tuftelin 1): Tuft1<tm1a(KOMP)Wtsi>/Tuft1<tm1a(KOMP)Wtsi> PMID:37716648
